# XANTHOPTERIN

Organism: Homo sapiens
Source: DSigDB
Evidence: text mining of abstracts

Genes named with it (1):
- GCH1 (GTP cyclohydrolase 1): PMID 21962655, 20711774, 24792383, 20869359, 24138137, 23256477
